Phenotype: abnormal corticosterone level
Species: Mus musculus
Database: Mouse Genome Informatics, Mammalian Phenotype annotations of single-gene genotypes
Description: anomalous blood or tissue amount of an adrenocortical steroid that induces glycogen deposition and regulates sodium conservation and potassium secretion
Identifier: MP:0003963
Synonyms: abnormal adrenal corticosterone level
Parent terms: is a abnormal lipid level; is a abnormal hormone level
Child terms with annotated genes: abnormal circulating corticosterone level (89); abnormal urine corticosterone level (2)

Genes whose perturbation gives this phenotype (12):
- Slc18a2 (solute carrier family 18 (vesicular monoamine), member 2): Slc18a2<tm1Mca>/Slc18a2<+> PMID:17898223
- Crhr1 (corticotropin releasing hormone receptor 1): Crhr1<tm1Jde>/Crhr1<tm1Jde> PMID:21885734
- Acd (adrenocortical dysplasia): Acd<acd>/Acd<acd> PMID:8014601
- Cyp11a1 (cytochrome P450, family 11, subfamily a, polypeptide 1): Cyp11a1<tm1.1Bcc>/Cyp11a1<tm1.1Bcc> PMID:22962254
- Chga (chromogranin A): Chga<tm1Skmt>/Chga<tm1Skmt> PMID:16007257
- Hsd11b1 (hydroxysteroid 11-beta dehydrogenase 1): Hsd11b1<tm1Yko>/Hsd11b1<tm1Yko> PMID:11165006; Hsd11b1<tm1a(KOMP)Wtsi>/Hsd11b1<tm1a(KOMP)Wtsi> PMID:24667799; Hsd11b1<tm1a(KOMP)Wtsi>/Hsd11b1<+> PMID:24667799
- Nr5a1 (nuclear receptor subfamily 5, group A, member 1): Nr5a1<tm1.1Hain>/Nr5a1<tm1.1Hain> PMID:21820362
- Ndufa1 (NADH:ubiquinone oxidoreductase subunit A1): Ndufa1<tm1.1Nay>/Y PMID:28506826
- Lep (leptin): Lep<ob>/Lep<ob> PMID:21554665
- Adcy8 (adenylate cyclase 8): Adcy8<tm1Ljm>/Adcy8<tm1Ljm> PMID:10864938
- Agtr2 (angiotensin II receptor, type 2): Agtr2<tm1Tin>/Y PMID:12218346; Agtr2<tm1Tin>/Agtr2<tm1Tin> PMID:12218346
- Myg1 (melanocyte proliferating gene 1): Myg1<tm1Mphi>/Myg1<tm1Mphi> PMID:19818808

Further genes annotated to more specific terms (83):
Tgfb1, Wfs1, Star, Lepr, Crtc2, Pitpna, Il1b, Gtf2ird1, Tbx19, Pomc, Pcmt1, Dlg4, Nr3c1, Prlhr, Hmgn1, Scg5, Nlgn2, Cyp11b1, Plat, Traf3, Cebpb, Slc23a2, Npy2r, Ciart, Nmu,
Rai1, Serpina6, htd, Grid2, Npy1r, Npy5r, Prop1, Sst, Adcyap1, Dhcr7, Crh, Avpr1b, Selenom, hipr, Mchr1, Cnr1, Men1, Cyp11b2, Hint2, Atp1a1, Gramd1c, Pdyn, Pde8b, Samd1, Mrap,
Fkbp5, Mpzl3, Vgf, Pla2g10, Gramd1b, Armc5, Ghr, Dbh, Whrn, Mc2r, Crebrf, Htr2c, Ifitm1, H6pd, Clock, Ldlr, Drd2, Avpr1a, Tmem35a, Gt(ROSA)26Sor, Ntrk2, Hmgn3, Npy6r, Nnt, Tsc22d3,
Tlr2, Apoe, Tacr1, Ucn, Zscan10, Ucn2, Lipc, Zeb1
